alcohol-forming very long-chain fatty acyl-CoA reductase (NADP+) activity
Mus musculus, Gene Ontology annotations

Catalysis of the reaction: a very long-chain fatty acyl-CoA + 2 NADPH + 2 H+ = a very long-chain primary fatty alcohol + 2 NADP+ + CoA.

Identifier: GO:0080019
Synonyms: fatty acyl CoA reductase (alcohol-forming) activity; fatty acyl-CoA reductase (alcohol-forming) activity
Parent terms: is a oxidoreductase activity, acting on the aldehyde or oxo group of donors, NAD or NADP as acceptor
Aspect: molecular function
Evidence codes: IBA biological aspect of ancestor; IDA direct assay; IEA electronic annotation; ISO sequence orthology

Genes annotated directly (2):
- Far1 (fatty acyl CoA reductase 1): enables, IDA PMID:15220348; IEA; IBA
- Far2 (fatty acyl CoA reductase 2): enables, IDA PMID:15220348; IEA; IBA; ISO
